# AMP transport

Organism: Xenopus tropicalis
Source: Gene Ontology annotations
Aspect: biological process
Evidence codes: ISS sequence or structural similarity

The directed movement of AMP, adenosine monophosphate, into, out of or within a cell, or between cells, by means of some agent such as a transporter or pore.

Genes annotated directly (1):
- slc25a42 (solute carrier family 25 member 42): acts upstream of or within, ISS

Identifier: GO:0080121
Synonyms: adenosine monophosphate transport
Parent terms: is a purine ribonucleotide transport; is a adenine nucleotide transport
